Organism: Mus musculus
Source: DIANA-TarBase v9

Targets supported by HITS-CLIP (132):
mt-Co1, Slc66a2, Hycc2, Rhog, Dus1l, Eprs1, Ddx1, Polg, Arhgap18, Erbb3, Dglucy, Insig2, Als2, Lpin1, Stk25, Zyg11a, Tnrc6b, Pi4k2b, Zfp644, Ggcx, Selenof, Prpf31, Pcbp1, Tmem183a, Depdc5,
Itih2, Trpc4ap, Ankrd17, Daam1, Virma, Ppp6r3, Caprin1, Cxcl12, Rps3, Lnx2, Plin2, Mob3a, Vps37a, Nob1, Uba1, Nipsnap1, Gsta3, Chd7, Rasal2, Tmem50a, Stard5, Arl6ip1, Eif4b, Baat, Akr1c6,
Mast2, Mto1, Hspbp1, Usp7, Sc5d, Ugp2, Slc16a2, Abat, Trp53bp1, Slc25a38, Tbcel, Rmnd5a, Hsd17b13, Ywhaz, Ankrd27, Zmiz1, Acat1, Dazap2, Ppm1g, Serpinf2, Wdfy3, Ccni, Hspa5, Slc40a1, Rnf220,
Smarcd2, Irs2, Slc38a4, Sec62, Stard4, Dlgap5, Npr1, Nudt2, Bbx, Klhl24, Arg1, Nr3c1, Ube2z, Pafah1b2, Mylk, Setd1a, Dap, Npc1, Pla1a, Psmd2, Acbd5, Cdk6, Rabepk, Cblb, Slc30a5,
Sertad3, Ubr2, Acadl, Vps35l, Mapk14, Cltc, H13, Aox1, Tmprss6, Bcl10, Abca8b, Appbp2, Suz12, Ppargc1a, Acox1, Tm6sf2, Acaa1b, Ptpa, Apob, Tob1, Cyp2c70, Chd9, Gne, Atrn, Golm2,
Psd3, Atg2a, 2900026A02Rik, Echdc3, Prpf4, Socs7, Med13l

microRNA: mmu-miR-539-5p
